# tractbinding

Organism: Homo sapiens
Source: Harmonizome dataset GeneRIF Biological Term Annotations
Set type: biological term
Association: gene-biological term associations from literature-supported statements describing functions of genes
Measurement: association by literature curation

Genes (12):
- CACNA1C (calcium voltage-gated channel subunit alpha1 C)
- CD40LG (CD40 ligand)
- CYP17A1 (cytochrome P450 family 17 subfamily A member 1)
- DRD2 (dopamine receptor D2)
- HNRNPM (heterogeneous nuclear ribonucleoprotein M)
- NONO (non-POU domain containing octamer binding)
- PARK7 (Parkinsonism associated deglycase)
- PTBP1 (polypyrimidine tract binding protein 1)
- PTBP2 (polypyrimidine tract binding protein 2)
- RNU1-1 (RNA, U1 small nuclear 1)
- SFPQ (splicing factor proline and glutamine rich)
- TH (tyrosine hydroxylase)
